microRNA set: cellular response to erythropoietin (GO:0036018)
Species: Rattus norvegicus
Database: miEAA, GO Annotations indirect mature

microRNAs (1):
- rno-miR-98-5p
